# Ligand-receptor interactions

Organism: Homo sapiens
Source: Harmonizome dataset Reactome Pathways 2024
Set type: pathway
Association: protein-pathway associations from curated pathways
Measurement: association by literature curation

Genes (8):
GAS1, BOC, DHH, CDON, PTCH1, HHIP, IHH, SHH

Link: https://reactome.org/PathwayBrowser/#/R-HSA-5632681
